# positive regulation of chromosome condensation (GO:1905821)

Organism: Homo sapiens
Source: miEAA, GO Annotations indirect mature

microRNAs (178):
hsa-miR-186-5p, hsa-miR-153-5p, hsa-miR-124-3p, hsa-miR-519d-3p, hsa-miR-6730-3p, hsa-miR-130b-3p, hsa-miR-181d-5p, hsa-miR-4772-5p, hsa-miR-1207-5p, hsa-miR-6130, hsa-miR-3620-3p, hsa-miR-181c-5p, hsa-miR-4295, hsa-miR-4696, hsa-miR-483-3p, hsa-miR-4677-5p, hsa-miR-4438, hsa-miR-6746-5p, hsa-miR-6804-3p, hsa-miR-4316, hsa-miR-3126-5p, hsa-miR-484, hsa-miR-192-5p, hsa-miR-6797-3p, hsa-miR-3192-5p,
hsa-miR-4266, hsa-miR-6739-3p, hsa-let-7b-5p, hsa-miR-5696, hsa-miR-3666, hsa-miR-2467-3p, hsa-miR-7847-3p, hsa-miR-6729-3p, hsa-miR-4713-3p, hsa-miR-92b-3p, hsa-miR-451b, hsa-miR-619-5p, hsa-miR-221-3p, hsa-miR-7703, hsa-miR-496, hsa-miR-32-5p, hsa-miR-769-3p, hsa-miR-320a-3p, hsa-miR-3156-5p, hsa-miR-155-5p, hsa-miR-6893-5p, hsa-miR-575, hsa-miR-6834-5p, hsa-miR-4325, hsa-miR-204-3p,
hsa-miR-5584-5p, hsa-miR-4314, hsa-miR-4502, hsa-miR-363-3p, hsa-miR-374a-3p, hsa-miR-1827, hsa-miR-4510, hsa-miR-7977, hsa-miR-128-3p, hsa-miR-6865-3p, hsa-miR-3117-5p, hsa-miR-93-5p, hsa-miR-92a-3p, hsa-miR-638, hsa-miR-5690, hsa-miR-4257, hsa-miR-367-3p, hsa-miR-21-5p, hsa-miR-7156-5p, hsa-miR-3135b, hsa-miR-6516-5p, hsa-miR-6715a-3p, hsa-miR-3911, hsa-miR-6771-5p, hsa-miR-4273,
hsa-miR-767-5p, hsa-miR-181a-5p, hsa-miR-501-3p, hsa-miR-181b-5p, hsa-miR-130a-3p, hsa-miR-4780, hsa-miR-6840-3p, hsa-miR-3685, hsa-miR-122-5p, hsa-miR-455-3p, hsa-miR-6807-5p, hsa-miR-25-3p, hsa-miR-449b-3p, hsa-miR-96-3p, hsa-miR-4732-3p, hsa-miR-454-3p, hsa-miR-6823-5p, hsa-miR-1303, hsa-miR-450b-3p, hsa-miR-383-5p, hsa-miR-3681-3p, hsa-miR-1910-3p, hsa-miR-421, hsa-miR-500a-3p, hsa-miR-4797-5p,
hsa-miR-16-5p, hsa-miR-3612, hsa-miR-3650, hsa-miR-6511a-5p, hsa-miR-3127-3p, hsa-miR-217-5p, hsa-miR-6868-3p, hsa-miR-7161-3p, hsa-miR-1-3p, hsa-miR-361-3p, hsa-miR-6129, hsa-miR-93-3p, hsa-miR-940, hsa-miR-650, hsa-miR-222-3p, hsa-miR-193b-3p, hsa-miR-215-5p, hsa-miR-6845-3p, hsa-miR-6756-3p, hsa-miR-759, hsa-miR-26b-5p, hsa-miR-20b-5p, hsa-miR-4536-5p, hsa-miR-6888-5p, hsa-miR-2681-3p,
hsa-miR-5685, hsa-miR-205-5p, hsa-miR-6086, hsa-miR-125b-5p, hsa-miR-371b-3p, hsa-miR-4763-3p, hsa-miR-377-5p, hsa-miR-216a-3p, hsa-miR-6875-5p, hsa-miR-425-3p, hsa-miR-331-3p, hsa-miR-1260b, hsa-miR-8070, hsa-miR-125a-5p, hsa-miR-665, hsa-miR-5703, hsa-miR-3157-5p, hsa-miR-3682-3p, hsa-miR-6076, hsa-miR-375-3p, hsa-miR-4690-3p, hsa-miR-301a-3p, hsa-miR-17-5p, hsa-miR-502-3p, hsa-miR-615-3p,
hsa-miR-4742-3p, hsa-miR-320e, hsa-miR-504-3p, hsa-miR-4434, hsa-miR-106a-3p, hsa-miR-34a-5p, hsa-miR-6499-3p, hsa-miR-6127, hsa-miR-579-3p, hsa-miR-7151-3p, hsa-miR-6807-3p, hsa-miR-4646-5p, hsa-miR-301b-3p, hsa-miR-664b-3p, hsa-miR-296-3p, hsa-miR-106b-5p, hsa-miR-6808-5p, hsa-miR-6133, hsa-miR-20a-5p, hsa-miR-574-5p, hsa-miR-4729, hsa-miR-4319, hsa-miR-4516, hsa-miR-6506-5p, hsa-miR-4323,
hsa-miR-4695-5p, hsa-miR-6741-3p, hsa-miR-1250-3p
